MBNL2 (muscleblind like splicing regulator 2)
Homo sapiens, ChEA3 tissue library, heart

Content: genes co-expressed with the factor in samples of this tissue

Co-expressed genes (300):
SAMD8, SETD7, FBXL3, ELF1, TMED5, TAPT1, NEK7, FEM1C, PURA, PCGF5, IFNAR1, USP12, DNAJC3, PTPDC1, BMAL1, FHIP2A, ZHX1, FAM120A, RAB30, LYSMD3, PDE12, RNF13, ESYT2, CLIP4, EGLN1,
BCL2L13, ZC3H12C, RNF11, SECISBP2L, NEGR1, MTMR10, NKAPL, EPAS1, TAOK3, KIF5B, FCHO2, KLHL36, IFNGR1, SLC22A5, TBK1, DPP8, SAMD4A, ZFP91, SYNJ1, CRK, CBLB, CDH19, STAM2, ZMPSTE24, CLDN12,
SNX19, PRXL2C, TACC1, USP38, IKZF5, SLC39A14, LMBRD2, GPR155, KCTD9, IGIP, NAPG, CNEP1R1, CYLD, PLEKHF2, SLFN11, PDE8A, CCDC186, SP100, KPNA4, MDFIC, KLF7, MMGT1, OSBPL1A, RNF180, RASSF9,
CPNE8, LATS2, ZNF585B, CYP4V2, PAG1, EFR3A, ERGIC2, PIK3CA, MINDY2, SLAIN2, KLHDC10, CD58, SPIRE1, FBXW7, RAB3GAP1, KCND3, PARP9, XIAP, EXOC8, PLCL1, SLC35F5, TENT5A, CLIP1, USP53, PEX13,
AR, LYRM1, TCP11L2, NXPE3, NAA30, PALM2AKAP2, BIRC3, SLC22A15, PCYT1A, CPEB4, CDC37L1, STXBP3, THAP1, PRKCE, BLZF1, CDH13, ENPP4, SLC49A4, CCSER2, ZNF25, PALLD, KCTD18, ARL8B, GSAP, WDR47,
WSB2, GIT2, MTFR1, BICD2, PSME4, SPAG9, JMJD6, TM2D1, ABHD2, ITGAV, DCAF4L1, SEC22C, PTPRM, ZBTB21, GNRH1, TMEM140, KIF16B, LMBRD1, FAABTP, AKAP11, GNPDA2, PLEKHA3, SOS2, ARHGEF12, EEA1,
IBTK, RNF19A, RBM18, SESN1, KDSR, RNASEL, ZBTB38, PDZD8, ZNF41, IFIT5, YAF2, ZMYM6, CHIC1, SH3D19, SERINC1, ZNF224, CAV2, SAR1B, CASP4, NCEH1, FBXO3, CD55, ZYG11B, PIGK, PPFIBP1,
GABRE, PNPLA8, SGCB, RRM2B, TEX2, STX7, ARHGAP21, ZNF37A, C6orf89, EOGT, VCPIP1, SH3GLB1, NHLRC2, LINC02693, TMOD2, ZNF106, SLC16A7, LONRF3, VN1R1, ATP11B, TRAK2, NFIA, RASAL2, RBL2, KIF3A,
RABL3, THRB, TGOLN2, TANK, CPED1, DNAJB4, BRD10, MBTPS1, ZHX3, TAPBP, BICRAL, ALPK1, BIVM, RFK, CLK4, SMARCA2, GOLGA4, RAB33B, GFOD1, FBXL17, AK3, TCAIM, TM2D3, LIG4, MSANTD4,
TENT2, FNDC3B, GID4, FGD4, MTMR6, PCDHB4, CEP85L, PDE3A, OTULIN, ABCD3, GZF1, VPS13D, ELL2, HSBP1L1, PID1, PABIR1, FYTTD1, TCF24, PCDHGA2, NMD3, RETREG1, CAMSAP2, AAK1, TXNDC11, TMED7,
DDX60L, TEP1, IFIH1, ARFGEF2, CHMP3, ZDHHC14, PICALM, ITM2B, TSHZ1, TUBE1, FMO3, KIFBP, TMEM131, SLC33A1, FOXO1, MIA3, PARP14, ARID4A, SLC25A46, DDX59, CA13, TGFBR2, OSGIN1, PDE1C, MCL1,
CCDC68, UBE4A, NR3C2, JAK1, GK5, BCL6, BMPR2, NKIRAS1, KATNAL1, PPTC7, SOCS4, ARL15, PTER, KPNA3, MAP3K2, ZNF394, FOXN2, N4BP2L2, TMEM165, PALMD, PDP1, ZNF680, SCML1, HSPA4L, MTRF1
